Organism: Gallus gallus
Source: Gene Ontology annotations
Aspect: biological process
Evidence codes: IEA electronic annotation

Genes annotated directly (1):
- HOGA1 (4-hydroxy-2-oxoglutarate aldolase 1): involved in, IEA

GO term: oxalate metabolic process
The chemical reactions and pathways involving oxalate, the organic acid ethanedioate.
Identifier: GO:0033609
Synonyms: ethanedioate metabolic process; ethanedioic acid metabolic process; oxalate metabolism; oxalic acid metabolic process
Parent terms: is a dicarboxylic acid metabolic process
